Disease: Senior-Loken syndrome 4
Species: Mus musculus
Database: Alliance of Genome Resources disease annotations
Description: A Senior-Loken syndrome characterized by the association of the cystic renal disorder nephronophthisis with early-onset retinitis pigmentosa and that has material basis in homozygous mutation in the NPHP4 gene on chromosome 1p36.
Identifier: DOID:0061278
Synonyms: SLSN4
Parent terms: is a Senior-Loken syndrome; is a retinitis pigmentosa
Evidence codes: IEA electronic annotation

Associated genes (1):
- Nphp4 (nephronophthisis 4 (juvenile) homolog (human)): implicated via orthology, IEA based on NPHP4 (Hsa)
